Retinal progenitor cell, Retina
Mus musculus, CellMarker 2.0

Cell Ontology: CL:0002672
Papers: SSEA-1 marks regionally restricted immature subpopulations of embryonic retinal progenitor cells that are regulated by the Wnt signaling pathway. Developmental biology 2006 (PMID 16499901)
Tissue: Retina
Condition: normal

Marker genes (1):
- Fut4 (fucosyltransferase 4): reported as SSEA-1; experiment (PMID 16499901)
